GPR82 (Homo sapiens): relations recorded in MSigDB transcription factor motif sets

GPR82 has its expression controlled by FOXO4; MAF; PITX2.